# bicarbonate transmembrane transporter activity

Organism: Homo sapiens
Source: Harmonizome dataset GO Molecular Function Annotations 2025
Set type: molecular function
Association: gene-molecular function associations from curated gene annotations
Measurement: association by literature curation

Catalysis of the transfer of bicarbonate from one side of a membrane to the other. Bicarbonate is the hydrogencarbonate ion, HCO3-. (Gene Ontology, GO_0015106)

Genes (24):
- SLC39A10 (solute carrier family 39 member 10)
- SLC26A6 (solute carrier family 26 member 6)
- SLC4A8 (solute carrier family 4 member 8)
- SLC26A1 (solute carrier family 26 member 1)
- BEST2 (bestrophin 2)
- SLC26A7 (solute carrier family 26 member 7)
- BEST4 (bestrophin 4)
- SLC39A14 (solute carrier family 39 member 14)
- SLC39A12 (solute carrier family 39 member 12)
- CFTR (CF transmembrane conductance regulator)
- SLC39A4 (solute carrier family 39 member 4)
- BEST1 (bestrophin 1)
- SLC26A8 (solute carrier family 26 member 8)
- SLC26A3 (solute carrier family 26 member 3)
- SLC39A8 (solute carrier family 39 member 8)
- SLC4A3 (solute carrier family 4 member 3)
- SLC4A11 (solute carrier family 4 member 11)
- SLC26A5 (solute carrier family 26 member 5)
- SLC26A4 (solute carrier family 26 member 4)
- SLC39A5 (solute carrier family 39 member 5)
- SLC39A6 (solute carrier family 39 member 6)
- SLC4A1 (solute carrier family 4 member 1 (Diego blood group))
- SLC26A2 (solute carrier family 26 member 2)
- SLC26A9 (solute carrier family 26 member 9)

Link: http://amigo.geneontology.org/amigo/term/GO:0015106
